Set: ST8SIA3
Species: Homo sapiens
Database: Enrichr library BioPlex 2017
Set type: proteins that physically interact with the named protein or belong to its complex
Resource: http://bioplex.hms.harvard.edu/

Genes (11):
- YTHDF1 (YTH N6-methyladenosine RNA binding protein F1)
- ITGB5 (integrin subunit beta 5)
- NRP2 (neuropilin 2)
- ACP2 (acid phosphatase 2, lysosomal)
- SLC30A6 (solute carrier family 30 member 6)
- UBA52 (ubiquitin A-52 residue ribosomal protein fusion product 1)
- KLRG2 (killer cell lectin like receptor G2)
- TMEM11 (transmembrane protein 11)
- DNAJB9 (DnaJ heat shock protein family (Hsp40) member B9)
- AMIGO1 (adhesion molecule with Ig like domain 1)
- CANX (calnexin)
